OMIM Gene-Disease Associations
Organism: Homo sapiens
Source: Harmonizome
Disease- or phenotype-causing gene mutations for heritable human diseases or phenotypes curated from biomedical publications

jervell and lange-nielsen syndrome 2: KCNE1
{menarche, age at, qtl2}: MENAQ2
muscular dystrophy with rimmed vacuoles: PLIN4
centronuclear myopathy 5: SPEG
warsaw breakage syndrome: DDX11
chromosome 17p13.1 deletion syndrome: DEL17P13.1
leber congenital amaurosis 7: CRX
keratoderma, palmoplantar, punctate type ia: AAGAB
chromosome 2p16.1-p15 deletion syndrome: DEL2P16.1-P15
ectodermal dysplasia 8, hair/tooth/nail type: ECTD8
{speech-sound disorder}: SSD
cardiomyopathy, dilated, 1dd: RBM20
meconium ileus: GUCY2C
  Obstruction of the intestine due to abnormally thick meconium. (Human Phenotype Ontology, HP_0004401)
corneal dystrophy, posterior polymorphous 2: COL8A2
chromosome 8q21.11 deletion syndrome: DEL8Q21.11
phosphoserine phosphatase deficiency: PSPH
  A serine deficiency that has_material_basis_in deficiency of phosphoserine phosphatase impeding the synthesis of L-serine. (Human Disease Ontology, DOID_0050724)
purpura, posttransfusion: ITGB3
muscular dystrophy, limb-girdle, type 2g: TCAP
inflammatory bowel disease 19: IRGM
{inflammatory bowel disease 6}: IBD6
muscular dystrophy, limb-girdle, type 2s: TRAPPC11
enlarged vestibular aqueduct, digenic: KCNJ10
paroxysmal extreme pain disorder, 167400,: SCN9A
occult macular dystrophy: RP1L1
  A macular degeneration that is characterized by a central cone dysfunction leading to a loss of vision with a normal fundus and normal fluorescein angiography findings. (Human Disease Ontology, DOID_0050578)
macrocephaly/autism syndrome: PTEN
spinocerebellar ataxia 29, congenital nonprogressive: ITPR1
17-beta-hydroxysteroid dehydrogenase x deficiency: HSD17B10
macular dystrophy, north carolina type: MCDR1
meesmann corneal dystrophy: KRT12, KRT3
  Meesmann corneal dystrophy (MECD) is a rare form of superficial corneal dystrophy characterized by distinct tiny bubble-like, round-to-oval punctate bilateral opacities in the central corneal epithelium, and to a lesser extent in the peripheral cornea, with little impact on vision. (Orphanet Rare Disease Ontology, Orphanet_98954)
chromosome 4q21 deletion syndrome: DEL4Q21
